Phenotype: Desquamation of skin soon after birth
Species: Homo sapiens
Database: Human Phenotype Ontology gene annotations
Identifier: HP:0007549
Parent terms: is a Abnormal fetal skin morphology

Genes with this phenotype in their diseases (16):
- TGM1 (transglutaminase 1): autosomal recessive congenital ichthyosis 1 (OMIM:242300)
- PSMB10 (proteasome 20S subunit beta 10): Omenn syndrome (ORPHA:39041, frequent)
- ADA (adenosine deaminase): Omenn syndrome (ORPHA:39041, frequent)
- NUDCD3 (NudC domain containing 3): Omenn syndrome (ORPHA:39041, frequent)
- IL7R (interleukin 7 receptor): Omenn syndrome (ORPHA:39041, frequent)
- DCLRE1C (DNA cross-link repair 1C): Omenn syndrome (ORPHA:39041, frequent)
- IL2RG (interleukin 2 receptor subunit gamma): Omenn syndrome (ORPHA:39041, frequent)
- RMRP (RNA component of mitochondrial RNA processing endoribonuclease): Omenn syndrome (ORPHA:39041, frequent)
- SLC27A4 (solute carrier family 27 member 4): Ichthyosis-prematurity syndrome (ORPHA:88621, very frequent)
- GBA1 (glucosylceramidase beta 1): Gaucher disease perinatal lethal (OMIM:608013)
- HLCS (holocarboxylase synthetase): Holocarboxylase synthetase deficiency (ORPHA:79242, occasional)
- STS (steroid sulfatase): Recessive X-linked ichthyosis (ORPHA:461, occasional)
- CHD7 (chromodomain helicase DNA binding protein 7): Omenn syndrome (ORPHA:39041, frequent)
- RAG1 (recombination activating 1): Omenn syndrome (ORPHA:39041, frequent)
- RAG2 (recombination activating 2): Omenn syndrome (ORPHA:39041, frequent)
- FLG (filaggrin): Recessive X-linked ichthyosis (ORPHA:461, occasional)
